Organism: Homo sapiens
Source: miEAA, GO Annotations indirect mature

microRNAs (20):
hsa-miR-186-5p, hsa-miR-484, hsa-miR-223-3p, hsa-miR-769-5p, hsa-miR-92a-3p, hsa-miR-331-3p, hsa-miR-124-3p, hsa-miR-218-5p, hsa-miR-338-3p, hsa-miR-152-3p, hsa-miR-335-5p, hsa-miR-16-5p, hsa-miR-9-5p, hsa-miR-320a-3p, hsa-miR-206, hsa-miR-181a-5p, hsa-miR-148a-3p, hsa-miR-26a-5p, hsa-miR-338-5p, hsa-miR-1-3p

microRNA set: basal dendrite arborization (GO:0150020)
